positive regulation of acute inflammatory response
Mus musculus, Gene Ontology annotations

Any process that activates or increases the frequency, rate, or extent of an acute inflammatory response.

Identifier: GO:0002675
Synonyms: up regulation of acute inflammatory response; up-regulation of acute inflammatory response; upregulation of acute inflammatory response
Parent terms: is a regulation of acute inflammatory response; is a positive regulation of inflammatory response
Regulates: positively regulates acute inflammatory response
Child terms with annotated genes: positive regulation of acute inflammatory response to antigenic stimulus (17); positive regulation of acute inflammatory response to non-antigenic stimulus (2); positive regulation of fever generation (9)
Aspect: biological process
Evidence codes: IEA electronic annotation; IMP mutant phenotype; ISO sequence orthology

Genes annotated directly (2):
- Adam8 (a disintegrin and metallopeptidase domain 8): involved in, IMP PMID:21268008
- Npy5r (neuropeptide Y receptor Y5): involved in, ISO; IEA

Genes annotated directly: involved in, ISO (7):
- Alox5ap (arachidonate 5-lipoxygenase activating protein)
- Aoc3 (amine oxidase, copper containing 3)
- C2cd4a (C2 calcium-dependent domain containing 4A)
- C2cd4b (C2 calcium-dependent domain containing 4B)
- Il6 (interleukin 6)
- Pik3cg (phosphatidylinositol-4,5-bisphosphate 3-kinase catalytic subunit gamma)
- Tac1 (tachykinin 1)

Further genes annotated to more specific terms (27):
- Btk (Bruton agammaglobulinemia tyrosine kinase)
- C3 (complement component 3)
- Ccl5 (C-C motif chemokine ligand 5)
- Ccr5 (C-C motif chemokine receptor 5)
- Ccr7 (C-C motif chemokine receptor 7)
- Cnr1 (cannabinoid receptor 1)
- Fcer1a (Fc receptor, IgE, high affinity I, alpha polypeptide)
- Fcer1g (Fc receptor, IgE, high affinity I, gamma polypeptide)
- Fcgr1 (Fc receptor, IgG, high affinity I)
- Fcgr3 (Fc receptor, IgG, low affinity III)
- Ffar2 (free fatty acid receptor 2)
- Ffar3 (free fatty acid receptor 3)
- Ighe (Immunoglobulin heavy constant epsilon)
- Ighg (Immunoglobulin heavy chain (gamma polypeptide))
- Ighg1 (immunoglobulin heavy constant gamma 1 (G1m marker))
- Ighg2a (immunoglobulin heavy constant gamma 2A)
- Ighg2b (immunoglobulin heavy constant gamma 2B)
- Ighg2c (immunoglobulin heavy constant gamma 2C)
- Ighg3 (Immunoglobulin heavy constant gamma 3)
- Il1b (interleukin 1 beta)
- Park7 (Parkinson disease (autosomal recessive, early onset) 7)
- Ptger3 (prostaglandin E receptor 3 (subtype EP3))
- Ptgs2 (prostaglandin-endoperoxide synthase 2)
- Tnf (tumor necrosis factor)
- Tnfrsf11a (tumor necrosis factor receptor superfamily, member 11a, NFKB activator)
- Tnfsf11 (tumor necrosis factor (ligand) superfamily, member 11)
- Zp3 (zona pellucida glycoprotein 3)
